Organism: Mus musculus
Source: Gene Ontology annotations
Aspect: biological process
Further genes annotated only to more specific terms: 498
Evidence codes: IBA biological aspect of ancestor; IEA electronic annotation; IEP expression pattern; IGI genetic interaction; IMP mutant phenotype; ISO sequence orthology; ISS sequence or structural similarity

Genes annotated directly (36):
- Arid2 (AT-rich interaction domain 2): acts upstream of or within, IMP PMID:25299188
- Bmpr1a (bone morphogenetic protein receptor, type 1A): acts upstream of or within, IMP PMID:17359964 | involved in, IMP PMID:11854453
- Ctnnb1 (catenin beta 1): involved in, IMP (occurs in ureteral mesenchyme) PMID:30478225
- Epn1 (epsin 1): acts upstream of or within, IGI with Epn2 PMID:19666558
- Epn2 (epsin 2): acts upstream of or within, IGI with Epn1 PMID:19666558
- Fgfr2 (fibroblast growth factor receptor 2): acts upstream of or within, IMP PMID:9435295
- Gata3 (GATA binding protein 3): acts upstream of or within, IMP PMID:11135239 | involved in, IBA
- Gdnf (glial cell line derived neurotrophic factor): involved in, IMP (occurs in spinal cord) PMID:22998873
- Grhl2 (grainyhead like transcription factor 2): acts upstream of or within, IMP PMID:21377456
- Hhex (hematopoietically expressed homeobox): acts upstream of or within, IMP PMID:16364283
- Hsd17b7 (hydroxysteroid (17-beta) dehydrogenase 7): involved in, IMP PMID:18669642
- Kdm6a (lysine (K)-specific demethylase 6A): acts upstream of or within, IMP PMID:23028370
- Med12 (mediator complex subunit 12): acts upstream of or within, IMP PMID:20589884
- Mrtfb (myocardin related transcription factor B): acts upstream of or within, IMP PMID:17183527
- Palb2 (partner and localizer of BRCA2): acts upstream of or within, IMP PMID:23657012
- Pbx1 (pre B cell leukemia homeobox 1): acts upstream of or within, IMP PMID:15581866 | involved in, IBA
- Pdgfrb (platelet derived growth factor receptor, beta polypeptide): involved in, IEP PMID:10375497
- Ptch1 (patched 1): acts upstream of or within, IGI with Wdpcp PMID:24302887
- Rbbp6 (retinoblastoma binding protein 6, ubiquitin ligase): acts upstream of or within, IGI with Trp53 PMID:17470788
- Rdh10 (retinol dehydrogenase 10 (all-trans)): acts upstream of or within, IMP PMID:17473173
- Setd2 (SET domain containing 2): acts upstream of or within, IMP PMID:20133625
- Shh (sonic hedgehog signaling molecule): acts upstream of or within, IMP PMID:15680353
- Smo (smoothened, frizzled class receptor): acts upstream of or within, IGI with Wdpcp PMID:24302887
- Sox17 (SRY (sex determining region Y)-box 17): acts upstream of or within, IMP PMID:19913509
- Sox2 (SRY (sex determining region Y)-box 2): acts upstream of or within, IMP (results in development of stomach) PMID:17522155
- Sp2 (Sp2 transcription factor): acts upstream of or within, IMP PMID:20221402
- Syf2 (SYF2 homolog, RNA splicing factor (S. cerevisiae)): acts upstream of or within, IMP PMID:22448250
- Tnrc6c (trinucleotide repeat containing 6c): acts upstream of or within, IMP PMID:22187428
- Trp53 (transformation related protein 53): acts upstream of or within, IGI with Rbbp6 PMID:17470788
- Utp25 (UTP25 small subunit processome component): involved in, ISS; ISO
- Uty (ubiquitously transcribed tetratricopeptide repeat containing, Y-linked): acts upstream of or within, IMP PMID:23028370
- Wdpcp (WD repeat containing planar cell polarity effector): acts upstream of or within, IGI with Ptch1 PMID:24302887; IGI with Smo PMID:24302887
- Wdr48 (WD repeat domain 48): acts upstream of or within, IMP PMID:24001775
- Wnt7b (WNT family member 7B): acts upstream of or within, IMP PMID:18367557
- Zfp36l1 (zinc finger protein 36, C3H type-like 1): acts upstream of or within, IMP PMID:15226444
- Zfpm2 (zinc finger protein, multitype 2): acts upstream of or within, IMP PMID:16103912; ISO PMID:16103912

Genes annotated directly: involved in, IBA (8):
Ercc3, Pbx2, Pbx3, Pbx4, Tead1, Tead2, Tead3, Tead4

Genes annotated directly: involved in, IEA (11):
- Pkd2 (polycystin 2, transient receptor potential cation channel)
- Ercc2 (excision repair cross-complementing rodent repair deficiency, complementation group 2)
- Mbd2 (methyl-CpG binding domain protein 2)
- Mbd3 (methyl-CpG binding domain protein 3)
- Rarb (retinoic acid receptor, beta)
- Rara (retinoic acid receptor, alpha)
- Hoxd4 (homeobox D4)
- Rarg (retinoic acid receptor, gamma)
- Rad23b (RAD23 homolog B, nucleotide excision repair protein)
- Hoxb7 (homeobox B7)
- Pole (polymerase (DNA directed), epsilon)

GO term: embryonic organ development
Development, taking place during the embryonic phase, of a tissue or tissues that work together to perform a specific function or functions. Development pertains to the process whose specific outcome is the progression of a structure over time, from its formation to the mature structure. Organs are commonly observed as visibly distinct structures, but may also exist as loosely associated clusters of cells that work together to perform a specific function or functions.
Identifier: GO:0048568
Synonyms: embryonic organogenesis
Parent terms: is a animal organ development; part of embryo development
Child terms with annotated genes: embryonic placenta development (117); notochord development (23); embryonic camera-type eye development (41); embryonic heart tube development (97); embryonic hemopoiesis (31); embryonic organ morphogenesis (344); embryonic digestive tract development (37); labyrinthine layer blood vessel development (27); embryonic lung development (2); embryonic liver development (2); embryonic brain development (29)
